Organism: Homo sapiens
Source: Enrichr library Rummagene signatures
Set type: gene sets mined from supplementary tables of open-access papers
Resource: https://rummagene.com/

Labelled down (173):
ACCSL, ACTA1, ACTRT1, ACTRT3, ADRA2B, AHSP, ALOXE3, ANGPT4, ANXA13, ARC, ASTL, AVP, C1QTNF9, C1QTNF9B, C2CD4B, CA1, CA5A, CCL26, CCN6, CEACAM1, CEACAM5, CEACAM6, CEACAM7, CENPA, CHRNA1,
CHRNA3, CLEC18A, CLEC18B, CLEC18C, CNGB1, COL6A5, COL6A6, CRYBA4, CRYBB2, CSF3, CT45A1, CT45A10, CT45A2, CT45A3, CT45A5, CT45A6, CT45A7, CT45A8, CT45A9, CTRB1, CTRB2, CXCL11, CXCR3, DMRT3, DNAJA4,
DNAJB1, DTL, DUSP2, DUSP5, EGR1, EGR2, EGR4, EPB42, ESPNL, FAM187B, FCN1, FCN2, FFAR3, FLT4, FOSB, GDPD4, GNG8, GPR42, GPX2, GTSF1, HBB, HBD, HSPA1B, IER5, IFNA1,
IFNA10, IFNA13, IFNA14, IFNA16, IFNA17, IFNA2, IFNA21, IFNA4, IFNA5, IFNA6, IFNA7, IFNA8, INHBA, INSRR, IRX2, ITK, JSRP1, KCNK15, KIFC1, KISS1, KPRP, KRT6A, KRT6B, KRT6C, LGR6,
LHX3, LRTM1, MISP, MOBP, MYBL2, MYL7, MYMK, NPAS4, NPPC, NR4A1, NR4A3, OASL, OR2L2, OR2L3, OR2L5, OR2L8, OTP, PLA1A, PNOC, PPP1R15A, PRAP1, PRSS21, PRSS48, PSG1, PSG3,
PSG4, PSG6, PSG7, PSG8, PSG9, PTGS2, RCVRN, RDH12, RGS2, SBSN, SELE, SERPINE1, SERPINH1, SFRP5, SFTPA1, SFTPA2, SLC17A6, SLC27A2, SLC46A2, SLC4A1, SOCS1, SPTA1, STMN4, STRA8, TMEM125,
TMEM171, TMEM190, TMPRSS9, TNFSF9, TNNI3, TP53INP2, TREH, TRIM43, TRIM43B, TRIM49, TRIM49B, TRIM49C, TRIM49D1, TRIM49D2, TRIM51, TRIM51G, TRIM64, TRIM64B, TRIM64C, TRIM77, TRPM1, ZFAND2A, ZFP57

Gene set: PMC4149353-pone.0102909.s008.xlsx-Striatum PD DOWN sig-Name
Study: PMC4149353
